GO term: linoleate 13S-lipoxygenase activity
Species: Homo sapiens
Database: Gene Ontology annotations
Description: Catalysis of the reaction: linoleate + O2 = (9Z,11E)-(13S)-13-hydroperoxyoctadeca-9,11-dienoate.
Identifier: GO:0016165
Parent terms: is a oxidoreductase activity, acting on single donors with incorporation of molecular oxygen, incorporation of two atoms of oxygen
Aspect: molecular function
Evidence codes: IBA biological aspect of ancestor; IDA direct assay; IEA electronic annotation

Genes annotated directly (3):
- ALOX12 (arachidonate 12-lipoxygenase, 12S type): enables, IDA PMID:8319693; IBA; IEA
- ALOX15 (arachidonate 15-lipoxygenase): enables, IDA PMID:8334154; IEA; IBA
- ALOX15B (arachidonate 15-lipoxygenase type B): enables, IDA PMID:10542053
